DSIF complex (GO:0032044)
Homo sapiens, miEAA, GO Annotations indirect mature

microRNAs (27):
hsa-miR-1827, hsa-miR-4722-5p, hsa-miR-93-3p, hsa-miR-4306, hsa-miR-5192, hsa-miR-3689d, hsa-miR-149-5p, hsa-miR-34a-5p, hsa-miR-1229-3p, hsa-miR-92b-3p, hsa-miR-6880-5p, hsa-miR-6792-5p, hsa-miR-155-5p, hsa-miR-16-5p, hsa-miR-6851-5p, hsa-miR-4644, hsa-miR-92a-3p, hsa-miR-484, hsa-miR-26b-5p, hsa-miR-7-5p, hsa-miR-96-5p, hsa-miR-324-3p, hsa-miR-185-5p, hsa-let-7e-5p, hsa-miR-6134,
hsa-miR-935, hsa-miR-2467-3p
